Phenotype: notochord (part 1 of 2)
Species: Danio rerio
Database: ZFIN single-gene phenotypes, by affected structure or process
Description: Rod-like principal supportive element of the embryo and larva, present in the midline just ventral to the neural tube, and differentiating during the segmentation period to form large vacuolated epithelial cells and a surrounding sheath of fibrous and elastic layers. Layering of the sheath may differ in structure, thickness and development among groups; in cypriniforms there are actually three very thin layers to the sheath. A functional, well developed notochord is present throughout life in certain basal fish groups but not in cypriniforms.
Identifier: ZFA:0000135
Synonyms: notocord
Parent terms: is a anatomical entity; is a portion of tissue
Child terms with annotated genes: notochord posterior region (11); notochord outer sheath cell (13); notochord inner cell (10)
Aspect: zebrafish anatomy

Genes whose perturbation gives this phenotype (388):
- ift88: (kinked) WT + MO4-ift88 ZDB-PUB-120905-15; (increased width) WT + MO4-ift88 ZDB-PUB-120905-15
- sla: (degenerate) sla<ty112/ty112> ZDB-PUB-970210-34; (degenerate) sla<ty112/ty112> ZDB-PUB-060503-2
- enosf1: (kinked) WT + MO1-enosf1 ZDB-PUB-111011-17; (kinked) WT + MO2-enosf1 ZDB-PUB-111011-17
- prmt8b: (shortened) WT + MO2-prmt8b ZDB-PUB-130416-8; (increased width) WT + MO2-prmt8b ZDB-PUB-130416-8
- cobll1a: (decreased distribution) cobll1a<hn17/hn17> (TU) ZDB-PUB-240503-14; (decreased amount) cobll1a<hn17/hn17> (TU) ZDB-PUB-240503-14
- perp: (epithelial cell disorganized) WT + MO1-perp ZDB-PUB-041108-3; (epithelial cell circular) WT + MO1-perp ZDB-PUB-041108-3; (apoptotic) WT + MO1-perp ZDB-PUB-041108-3; 1 more
- copa: (quality) copa<tn211/tn211> ZDB-PUB-060503-2; (undifferentiated) copa<tm75/tm75> ZDB-PUB-970210-9; (undifferentiated) copa<tn211/tn211> ZDB-PUB-970210-13; 29 more
- mapk9 (mitogen-activated protein kinase 9): (increased width) WT + MO1-mapk9 ZDB-PUB-100625-9; (posterior region decreased distribution) mapk9<n4/n4> ZDB-PUB-220331-13
- unm_tp72e: (undulate) unm_tp72e<tp72e> ZDB-PUB-060503-2
- unm_tm130e: (degenerate) unm_tm130e<tm130e/tm130e> ZDB-PUB-970210-9; (degenerate) unm_tm130e<tm130e> ZDB-PUB-060503-2
- egfl6: (deformed) AB + MO1-egfl6 ZDB-PUB-150509-8; (deformed) AB + MO2-egfl6 ZDB-PUB-150509-8
- dbt: (degenerate) dbt<ti274/ti274> ZDB-PUB-970210-34; (degenerate) dbt<ti274/ti274> ZDB-PUB-060503-2
- adar: (shape) AB + MO3-adar ZDB-PUB-220922-9
- hoxb13a: (increased length) hoxb13a<udc4/udc4> ZDB-PUB-240120-4
- entpd5a: (deformed) entpd5a<hu3718/hu3718> ZDB-PUB-200130-13
- plod2: (epithelium deformed) plod2<sa1768/sa1768> ZDB-PUB-160820-2; (epithelium increased thickness) plod2<sa1768/sa1768> ZDB-PUB-160820-2; (collagen type I trimer disorganized) plod2<sa1768/sa1768> ZDB-PUB-160820-2; 2 more
- copb2: (quality) copb2<m475/m475> (AB) ZDB-PUB-060503-2; (quality) copb2<tr222b/tr222b> ZDB-PUB-060503-2; (kinked) copb2<b1327/b1327> (AB/TU) ZDB-PUB-210828-48; 26 more
- ziz: (undulate) ziz<tf4d/tf4d> ZDB-PUB-970210-9; (undulate) ziz<tq286b/tq286b> ZDB-PUB-970210-9; (curved) ziz<tq286b/tq286b> ZDB-PUB-060503-2; 1 more
- pro: (degenerate) pro<m642> (AB) ZDB-PUB-060503-2; (structure) pro<m642/m642> (AB) ZDB-PUB-970210-10
- unm_to219: (degenerate) unm_to219<to219> ZDB-PUB-060503-2; (degenerate) unm_to219<to219/to219> ZDB-PUB-970210-21
- ier2a: (increased width) AB + MO1-ier2a ZDB-PUB-090204-7; (undulate) AB + MO1-ier2a ZDB-PUB-090204-7
- itpr3: (deformed) itpr3<dmh30/+> ZDB-PUB-170825-12; (deformed) itpr3<dmh21/+> ZDB-PUB-170825-12
- npc1: (increased width) WT + MO1-npc1 ZDB-PUB-110602-8
- pigt: (kinked) WT + MO1-pigt ZDB-PUB-130605-4; (broad) WT + MO1-pigt ZDB-PUB-130605-4; (kinked) WT + MO2-pigt ZDB-PUB-130605-4; 1 more
- unm_to2a: (degenerate) unm_to2a<to2a/to2a> ZDB-PUB-970210-9; (degenerate) unm_to2a<to2a> ZDB-PUB-060503-2
- unm_tm97d: (degenerate) unm_tm97d<tm97d/tm97d> ZDB-PUB-970210-9; (degenerate) unm_tm97d<tm97d> ZDB-PUB-060503-2
- bbs12: (kinked) WT + MO1-bbs12 ZDB-PUB-131205-1
- qam: (undulate) qam<tf208/tf208> ZDB-PUB-060503-2; (undulate) qam<ta81/ta81> ZDB-PUB-060503-2; (undulate) qam<tb244c/tb244c> ZDB-PUB-060503-2; 10 more
- mmp14a: (increased width) WT + MO4-mmp14a ZDB-PUB-080422-11
- gon4lb: (cell-cell adhesion process quality) gon4lb<vu66/vu66> ZDB-PUB-180405-9; (lateral margin irregularly shaped) gon4lb<vu66/vu66> ZDB-PUB-180405-9
- dsg2.1: (kinked) TL + MO1-dsg2.1 ZDB-PUB-120117-1; (undulate) TL + MO1-dsg2.1 ZDB-PUB-120117-1
- tgfbr3: (absent) y1Tg + MO2-tgfbr3 ZDB-PUB-150716-3; (bone mineralization decreased process quality) tgfbr3<una202/una202>; y1Tg ZDB-PUB-210707-9
- loxl2b: (kinked) WT + MO1-loxl2b ZDB-PUB-070625-5
- mmp13a.1: (curled) rj1Tg + MO1-mmp13a.1 ZDB-PUB-080722-31
- bbs7: (kinked) WT + MO1-bbs7 ZDB-PUB-131107-5; (increased width) WT + MO1-bbs7 ZDB-PUB-140513-124; (kinked) WT + MO1-bbs7 ZDB-PUB-131205-1; 1 more
- sparc: (morphology) AB + MO3-sparc ZDB-PUB-080429-7
- vwa8: (increased curvature) AB + MO1-vwa8 ZDB-PUB-211022-18; (asymmetrically curved) AB + MO1-vwa8 ZDB-PUB-211022-18
- unm_tc248b: (degenerate) unm_tc248b<tc248b/tc248b> ZDB-PUB-970210-9; (degenerate) unm_tc248b<tc248b> ZDB-PUB-060503-2
- ache: (damaged) ache<tm206/tm206> ZDB-PUB-970210-34; (damaged) ache<tm205/tm205> ZDB-PUB-970210-34; (damaged) ache<tf222a/tf222a> ZDB-PUB-970210-34; 1 more
- loxl5b (lysyl oxidase-like 5b): (kinked) WT + MO1-loxl5b ZDB-PUB-070625-5
- bmp4: (cell decreased amount) WT + MO3-bmp4 ZDB-PUB-081029-11; (decreased diameter) WT + MO3-bmp4 ZDB-PUB-081029-11; (cell vacuolated) WT + MO3-bmp4 ZDB-PUB-081029-11; 2 more
- bmp2b: (increased width) bmp2b<ta72a/ta72a> (TU) ZDB-PUB-970210-7
- igf2b: (undulate) AB/TU + MO1-igf2b + MO2-igf2b ZDB-PUB-090518-24; (undulate) AB/TU + MO1-igf2b ZDB-PUB-090518-24; (undulate) AB/TU + MO2-igf2b ZDB-PUB-090518-24
- gpc4: (quality) gpc4<m119/m119> (AB) ZDB-PUB-060503-2; (undulate) gpc4<hi1688Tg/hi1688Tg> ZDB-PUB-040708-1; (increased width) WT + MO1-gpc4 ZDB-PUB-121206-29; 3 more
- ctnnd1: (shortened) WT + MO3-ctnnd1 ZDB-PUB-120823-4
- etf1b: (bent) WT + MO1-etf1b ZDB-PUB-151109-1
- fndc3a: (decreased amount) fndc3a<wue1/wue1> ZDB-PUB-190919-7
- hjv: (undulate) WT + MO2-hjv ZDB-PUB-110207-19; (undulate) WT + MO1-hjv ZDB-PUB-110207-19; (undulate) WT + MO1-hjv + MO2-hjv ZDB-PUB-110207-19
- ift81: (kinked) WT + MO1-ift81 ZDB-PUB-180807-9
- loxl1: (deformed) WT + MO2-loxl1 ZDB-PUB-070625-5; (deformed) WT + MO1-loxl1 ZDB-PUB-070625-5
- ldb3a: (posterior region malformed) WT + MO1-ldb3a ZDB-PUB-060921-23
- ppp1r12a: (increased width) AB/TU + MO3-ppp1r12a ZDB-PUB-180701-9; (undulate) ppp1r12a<p82emcf/p82emcf> (AB/TU) ZDB-PUB-060503-2; (mesodermal cell morphology) WIK/AB + MO3-ppp1r12a ZDB-PUB-090616-51
- ccn2a: (deformed) WT + MO1-ccn2a ZDB-PUB-060906-26; (deformed) WT + MO2-ccn2a ZDB-PUB-060906-26
- yap1: (absent) yap1<bns19/bns19> ZDB-PUB-171229-4
- chrd: (truncated) AB + MO1-chrd ZDB-PUB-090417-12; (decreased width) AB + MO1-chrd ZDB-PUB-090417-12; (truncated) chrd<tt250/tt250> ZDB-PUB-970210-8; 3 more
- kdm6a: (increased width) WT + MO2-kdm6a ZDB-PUB-150819-11
- iqgap3: (increased width) WT + MO1-iqgap3 ZDB-PUB-150820-4
- loxa: (morphology) WT + MO2-loxa ZDB-PUB-080512-9; (undulate) WT + MO2-loxa ZDB-PUB-080512-9
- afp4: (shape) WT + MO2-afp4 + MO3-afp4 ZDB-PUB-140712-4
- fgf21: (decreased amount) AB + MO1-fgf21 ZDB-PUB-121206-1
- tdgf1: (undulate) tdgf1<tz257/tz257> ZDB-PUB-970210-12; (morphology) tdgf1<m134/m134> (AB) ZDB-PUB-970210-6; (undulate) tdgf1<m134/m134> (AB) ZDB-PUB-970228-15; 3 more
- mik: (quality) mik<m218> (AB) ZDB-PUB-060503-2; (structure) mik<m218/m218> (AB) ZDB-PUB-970210-10; (poorly differentiated) mik<m218/m218> (AB) ZDB-PUB-970210-10
- ctps1b: (curved) AB + MO1-ctps1b ZDB-PUB-180923-1
- elp3: (decreased amount) WT + MO1-elp3 ZDB-PUB-200207-22; (decreased amount) WT + MO2-elp3 ZDB-PUB-200207-22
- unm_tk259: (degenerate) unm_tk259<tk259> ZDB-PUB-060503-2; (degenerate) unm_tk259<tk259/tk259> ZDB-PUB-970210-9
- ctcf: (morphology) WT + MO3-ctcf ZDB-PUB-180504-13; (morphology) WT + MO4-ctcf ZDB-PUB-180504-13
- vangl2: (decreased length) vangl2<tk50f/tk50f> ZDB-PUB-970210-12; (increased width) vangl2<tk50f/tk50f> ZDB-PUB-970210-12; (cell orientation notochord) WT + MO1-vangl2 ZDB-PUB-140904-5; 17 more
- dact2: (increased width) WT + MO1-dact2 ZDB-PUB-041115-3
- smad1: (increased width) WT + MO1-smad1 ZDB-PUB-070907-21
- myo1g: (spatial pattern) myo1g<nce18b/nce18b> ZDB-PUB-240804-1
- col11a1b: (curved) AB + MO1-col11a1b ZDB-PUB-200904-1
- porcn: (decreased length) TL + MO1-porcn ZDB-PUB-120227-12; (increased width) TL + MO1-porcn ZDB-PUB-120227-12
- skm: (quality) skm<m88> (AB) ZDB-PUB-060503-2
- disp1: (quality) disp1<b392> (AB) ZDB-PUB-060503-2
- grip2a: (aplastic) grip2a<t2800> ZDB-PUB-050913-5
- rack1: (undulate) WT + MO3-rack1 ZDB-PUB-110131-13; (increased width) WT + MO3-rack1 ZDB-PUB-110131-13
- dchs2: (medial-lateral axis increased width) dchs2<stl1/stl1> ZDB-PUB-150711-1; (anterior-posterior axis decreased length) dchs2<stl1/stl1> ZDB-PUB-150711-1
- appb: (undulate) WT + MO1-appb ZDB-PUB-090814-7; (undulate) AB + MO5-appb ZDB-PUB-130722-16; (cell circular) AB + MO5-appb ZDB-PUB-130722-16
- unm_tx239: (quality) unm_tx239<tx239> ZDB-PUB-060503-2; (morphology) unm_tx239<tx239/tx239> ZDB-PUB-970210-30
- col27a1a: (collapsed) WT + MO1-col27a1a + MO2-col27a1a ZDB-PUB-100105-32; (structure) WT + MO1-col27a1a + MO2-col27a1a ZDB-PUB-100105-32; (undulate) WT + MO1-col27a1a + MO2-col27a1a ZDB-PUB-100105-32
- mettl3: (curved ventral) WT + MO1-mettl3 ZDB-PUB-140317-11
- gdf3 (growth differentiation factor 3): (absent) gdf3<zy51/zy51> (AB) ZDB-PUB-171117-6; (absent) gdf3<zy52/zy52> (AB) ZDB-PUB-171117-6; (curved) WT + MO2-gdf3 ZDB-PUB-140604-3; 1 more
- lamb1a: (undifferentiated) lamb1a<tm61/tm61> ZDB-PUB-970210-13; (poorly differentiated) lamb1a<tj229a/tj229a> ZDB-PUB-970210-17; (quality) lamb1a<m135> (AB) ZDB-PUB-060503-2; 55 more
- rps29: (bent) AB + MO1-rps29 ZDB-PUB-061229-22
- foxh1: (decreased width) foxh1<m768/m768> ZDB-PUB-190801-19; (structure) foxh1<m768/m768> (AB) ZDB-PUB-970210-10; (cell morphology) foxh1<m768/m768> (AB) ZDB-PUB-970210-6; 10 more
- ryk: (spatial pattern) ryk<nce4g/nce4g> ZDB-PUB-220211-8; (increased width) AB/TU + MO5-ryk ZDB-PUB-220211-8
- bbs10: (increased width) WT + MO1-bbs10 ZDB-PUB-060412-8; (kinked) WT + MO1-bbs10 ZDB-PUB-060412-8; (kinked) WT + MO2-bbs10 ZDB-PUB-141203-71; 4 more
- vcpip1: (immature) AB + MO1-vcpip1 ZDB-PUB-100105-30
- col1a1a: (structurally discontinuous) col1a1a<dc124/+> (AB) ZDB-PUB-220315-18; (chondrocyte infiltrative) col1a1a<dc124/+> (AB) ZDB-PUB-220315-18
- smad5: (increased width) smad5<dty40/dty40> (TU) ZDB-PUB-970210-7
- ctsba: (spatial pattern) ctsba<p24bdth/+> (TL) ZDB-PUB-160220-5
- def6a: (undulate) WT + MO1-def6a ZDB-PUB-111115-2; (increased width) WT + MO2-def6a ZDB-PUB-111115-2; (decreased length) WT + MO2-def6a ZDB-PUB-111115-2; 1 more
- unm_tu33: (degenerate) unm_tu33<tu33> ZDB-PUB-060503-2; (degenerate) unm_tu33<tu33/tu33> ZDB-PUB-970210-9
- tll1: (bent) tll1<tm124/tm124> (TU) ZDB-PUB-060503-2
- unm_m358: (bent) unm_m358<m358> (AB) ZDB-PUB-060503-2
- ctd: (undulate) ctd<tw38g/tw38g> ZDB-PUB-970210-9; (undulate) ctd<tc36/tc36> ZDB-PUB-970210-9; (undulate) ctd<tc36/tc36> ZDB-PUB-060503-2; 4 more
- smo: (absent) smo<hi1640Tg/hi1640Tg> ZDB-PUB-120111-10
- rps8a: (bent) AB + MO1-rps8a ZDB-PUB-061229-22
- csrp1a: (increased width) WT + MO1-csrp1a + MO2-csrp1a ZDB-PUB-070629-32
- unm_tu46: (degenerate) unm_tu46<tu46> ZDB-PUB-060503-2; (degenerate) unm_tu46<tu46/tu46> ZDB-PUB-970210-9
- megf8: (increased width) WT + MO2-megf8 ZDB-PUB-121019-24; (decreased length) WT + MO2-megf8 ZDB-PUB-121019-24
- rpgrip1l: (kinked) WT + MO1-rpgrip1l ZDB-PUB-100105-2
- catip: (undulate) WT + MO1-catip ZDB-PUB-140402-20
- bmp7a: (increased width) bmp7a<ty68a/ty68a> ZDB-PUB-970210-7; (quality) bmp7a<sb1aub/sb1aub> ZDB-PUB-060503-2
- hmgb1a: (undulate) w25Tg + MO1-hmgb1a + MO2-hmgb1a ZDB-PUB-110317-43
- myhz2: (deformed) myhz2<dmh31/+> ZDB-PUB-170825-12
- cdh7a (cadherin 7a): (morphology) WT + MO2-cdh7a ZDB-PUB-080801-16; (undulate) WT + MO1-cdh7a ZDB-PUB-080801-16; (epithelial cell irregular spatial pattern) WT + MO1-cdh7a ZDB-PUB-080801-16; 4 more
- unm_tm339: (degenerate) unm_tm339<tm339/tm339> ZDB-PUB-970210-9; (degenerate) unm_tm339<tm339> ZDB-PUB-060503-2
- sox19b: (morphology) WT + MO6-sox19b ZDB-PUB-191218-2; (morphology) WT + MO7-sox19b ZDB-PUB-191218-2
- unm_tku3: (mislocalised) unm_tku3<tku3> ZDB-PUB-090914-50; (undulate) unm_tku3<tku3> ZDB-PUB-090914-50; (disorganized) unm_tku3<tku3> ZDB-PUB-090914-50
- ctnnd2b: (broad) WT + Mo3-ctnnd2b ZDB-PUB-150326-2; (kinked) WT + Mo3-ctnnd2b ZDB-PUB-150326-2
- unm_tm70d: (morphology) unm_tm70d<tm70d/tm70d> ZDB-PUB-970210-9; (degenerate) unm_tm70d<tm70d> ZDB-PUB-060503-2; (degenerate) unm_tm70d<tm70d/tm70d> ZDB-PUB-970210-9
- mib1 (MIB E3 ubiquitin protein ligase 1): (increased width) AB/TU + MO1-mib1 ZDB-PUB-220211-8; (decreased thickness) mib1<m132/m132> (AB) ZDB-PUB-970210-10; (cell spherical) mib1<m178/m178> (AB) ZDB-PUB-970210-10; 5 more
- hsbp1b: (spatial pattern) WT + MO1-hsbp1b ZDB-PUB-140303-9
- drb: (decreased length) drb<m759/m759> (AB) ZDB-PUB-970210-10; (quality) drb<m759> (AB) ZDB-PUB-060503-2; (cell morphology) drb<m759/m759> (AB) ZDB-PUB-970210-10
- sch: (quality) sch<tr284/tr284> ZDB-PUB-060503-2
- unm_tc323a: (quality) unm_tc323a<tc323a> ZDB-PUB-060503-2; (edge shape) unm_tc323a<tc323a/tc323a> ZDB-PUB-970210-9
- hdac1: (anterior region increased width) hdac1<hi1618Tg/hi1618Tg> ZDB-PUB-040708-1; (increased width) hdac1<b382/b382> ZDB-PUB-070827-25; (decreased length) hdac1<b382/b382> ZDB-PUB-070827-25; 1 more
- wwtr1: (absent) wwtr1<bns35/bns35> ZDB-PUB-171229-4
- cited2: (morphology) AB + MO1-cited2 + MO2-cited2 ZDB-PUB-190807-2; (morphology) AB + MO1-cited2 ZDB-PUB-190807-2; (morphology) AB + MO2-cited2 ZDB-PUB-190807-2
- atp6v0ca: (vacuole broken) atp6v0ca<hi1207Tg/hi1207Tg> ZDB-PUB-130322-23
- mcc (MCC regulator of WNT signaling pathway): (cell shape) WT + MO1-mcc ZDB-PUB-140904-5; (cell orientation notochord) WT + MO1-mcc ZDB-PUB-140904-5
- ogt.2: (kinked) WT + MO1-ogt.2 ZDB-PUB-090424-24
- ncoa2: (deformed) WT + MO1-ncoa2 ZDB-PUB-080306-17
- slc12a2: (morphology) WT + MO1-slc12a2 ZDB-PUB-090731-6; (morphology) slc12a2<to27d/to27d> ZDB-PUB-090731-6
- stat3: (cell increased area) stat3<stl27/stl27> ZDB-PUB-170222-3; (decreased length) stat3<stl27/stl27> ZDB-PUB-170222-3; (cell shape) stat3<stl27> ZDB-PUB-170222-3; 8 more
- wtap: (curved ventral) WT + MO1-wtap ZDB-PUB-140317-11
- dnm2a: (bent) WT + MO1-dnm2a ZDB-PUB-070409-26; (decreased length) WT + MO1-dnm2a ZDB-PUB-070409-26
- unm_tf244: (degenerate) unm_tf244<tf244> ZDB-PUB-060503-2; (degenerate) unm_tf244<tf244/tf244> ZDB-PUB-970210-9
- fgf8a: (bone mineralization decreased occurrence) fgf8a<ti282a/ti282a> ZDB-PUB-190902-20; (bone mineralization decreased occurrence) fgf8a<ti282a/+> ZDB-PUB-190902-20
- fbn3: (kinked) fbn3<gw1/gw1> + MO1-fbn2b (AB) ZDB-PUB-081001-6; (kinked) AB + MO1-fbn2b ZDB-PUB-081001-6; (delaminated) fbn3<gw1/gw1> (AB) ZDB-PUB-081001-6; 4 more
- mkks: (increased width) WT + MO1-mkks ZDB-PUB-051214-11; (kinked) WT + MO1-mkks ZDB-PUB-051214-11; (increased width) WT + MO1-mkks ZDB-PUB-071009-3; 8 more
- ezh2: (mislocalised) ezh2<hu5670/hu5670> ZDB-PUB-160506-10
- bbs5: (increased width) TU + MO1-bbs5 ZDB-PUB-190912-3; (kinked) TU + MO1-bbs5 ZDB-PUB-190912-3; (kinked) WT + MO1-bbs5 ZDB-PUB-131205-1
- musk: (undulate) musk<p31cd/p31cd> ZDB-PUB-060503-2
- ccnb1: (quality) ccnb1<ta214/ta214> ZDB-PUB-060503-2
- zmynd11: (absent) zmynd11<ihb803/ihb803> ZDB-PUB-181017-10; (absent) zmynd11<ihb802/ihb802> ZDB-PUB-181017-10
- dsc2l: (kinked) TL + MO4-dsc2l ZDB-PUB-120117-1; (undulate) TL + MO4-dsc2l ZDB-PUB-120117-1
- fkrp: (disorganized) AB + MO1-fkrp ZDB-PUB-080515-15; (Golgi apparatus morphology) WT + MO4-fkrp ZDB-PUB-110221-8; (endoplasmic reticulum increased size) WT + MO4-fkrp ZDB-PUB-110221-8; 2 more
- piwil2: (decreased amount) AB + MO1-piwil2 ZDB-PUB-110609-33
- bbs9: (increased width) WT + MO3-bbs9 ZDB-PUB-140513-124; (kinked) WT + MO3-bbs9 ZDB-PUB-140513-124; (kinked) WT + MO3-bbs9 ZDB-PUB-131107-5; 1 more
- spaw: (absent) spaw<a205/a205> (AB/TL) ZDB-PUB-181118-19; (absent) WT + MO1-spaw ZDB-PUB-081110-6
- josd2: (malformed) AB + MO1-josd2 ZDB-PUB-100105-30
- fal: (curved) fal<m371/m371> (AB) ZDB-PUB-970210-10; (quality) fal<m371> (AB) ZDB-PUB-060503-2
- nup62l: (increased width) AB + MO2-nup62l ZDB-PUB-150122-7; (morphology) AB + MO2-nup62l ZDB-PUB-150122-7
- unm_tc313: (degenerate) unm_tc313<tc313> ZDB-PUB-060503-2; (degenerate) unm_tc313<tc313/tc313> ZDB-PUB-970210-9
- wrn (WRN RecQ like helicase): (notochord cell vacuolation decreased process quality) wrn<sa34829/sa34829> ZDB-PUB-220920-33
- lama1 (laminin subunit alpha 1): (poorly differentiated) lama1<m268/m268> (AB) ZDB-PUB-970210-10; (structure) lama1<m268/m268> (AB) ZDB-PUB-970210-10; (quality) lama1<tf235/tf235> ZDB-PUB-060503-2; 97 more
- enpp1: (bone mineralization severe intensity) enpp1<hu4581/hu4581> ZDB-PUB-140608-4; (calcified) enpp1<hu4581/hu4581> ZDB-PUB-140608-4; (calcified) enpp1<hu4581/hu4581>; hu7050Tg ZDB-PUB-140608-4
- mmp14b: (increased width) WT + MO2-mmp14b ZDB-PUB-080422-11
- cspg4: (bifurcated) AB + MO1-cspg4 + MO2-cspg4 ZDB-PUB-200403-244; (spatial pattern) AB + MO1-cspg4 ZDB-PUB-200403-244
- dmrt2b: (morphology) dmrt2b<ioz21/ioz21> (TU) ZDB-PUB-181021-1
- flw: (quality) flw<m735> (AB) ZDB-PUB-060503-2; (curved) flw<m735/m735> (AB) ZDB-PUB-970210-10
- lrp5: (bone mineralization decreased process quality) lrp5<sa11097/sa11097> (AB) ZDB-PUB-210507-19; (bone mineralization decreased process quality) AB + CRISPR3-lrp5 ZDB-PUB-210507-19
- usp18: (decreased length) WT + MO1-usp18 ZDB-PUB-100105-30
- pkd2: (physical object quality) pkd2<hi4166Tg/hi4166Tg> ZDB-PUB-100330-18
- unm_tg415: (quality) unm_tg415<tg415> ZDB-PUB-060503-2
- not: (degenerate) not<m128/m128> (AB) ZDB-PUB-970210-10; (cell morphology) not<m128/m128> (AB) ZDB-PUB-970210-10; (degenerate) not<m128> (AB) ZDB-PUB-060503-2
- cct5: (morphology) cct5<tf212b/tf212b> ZDB-PUB-970210-34; (quality) cct5<tf212b> ZDB-PUB-060503-2
- cdh1: (kinked) cdh1<dtv43/dtv43> ZDB-PUB-970210-4
- gata5: (malformed) WIK + CRISPR4-gata5 + CRISPR5-gata5 + CRISPR6-gata5 ZDB-PUB-220514-8
- zranb1b: (malformed) AB + MO1-zranb1b ZDB-PUB-100105-30
- churc1: (deformed) WT + MO1-churc1 ZDB-PUB-071118-22; (increased width) WT + MO1-churc1 ZDB-PUB-071118-22
- bbs2: (increased width) WT + MO3-bbs2 ZDB-PUB-131205-1; (kinked) WT + MO3-bbs2 ZDB-PUB-131205-1; (kinked) WT + MO3-bbs2 ZDB-PUB-140513-124; 1 more
- cav1: (malformed) WT + MO3-cav1 ZDB-PUB-070625-10; (undulate) WT + MO3-cav1 ZDB-PUB-070625-10; (structure) WT + MO2-cav1 ZDB-PUB-061227-25; 12 more
- fzd2: (undulate) WT + MO2-fzd2 ZDB-PUB-010807-16; (increased thickness) WT + MO2-fzd2 ZDB-PUB-010807-16; (decreased length) WT + MO2-fzd2 ZDB-PUB-010807-16; 5 more
- nup214: (increased amount) AB/TU + MO2-nup214 ZDB-PUB-190613-3; (increased amount) AB/TU + MO1-nup214 ZDB-PUB-190613-3
- unm_dtbi3: (quality) unm_dtbi3<dtbi3> (TU) ZDB-PUB-060503-2
- cops6: (decreased length) AB + MO1-cops6 ZDB-PUB-100105-30
- nkap: (curved) nkap<zf3216/zf3216> (AB) ZDB-PUB-191008-1; (deformed) AB + CRISPR1-nkap ZDB-PUB-191008-1
- luc: (degenerate) luc<ty18/ty18> ZDB-PUB-970210-9; (degenerate) luc<ty18> ZDB-PUB-060503-2; (degenerate) luc<tm95c/tm95c> ZDB-PUB-970210-9; 1 more
- jmjd6: (bent) WT + MO2-jmjd6 ZDB-PUB-041008-11
- ttc8: (kinked) WT + MO1-ttc8 ZDB-PUB-131205-1
- ctnnb2: (quality) ctnnb2<p1> ZDB-PUB-060503-2; (aplastic) WT + MO1-ctnnb2 ZDB-PUB-060313-12
- pafah1b1b: (malformed) WT + MO1-pafah1b1b ZDB-PUB-090807-21
- usp16l: (decreased length) AB + MO1-usp16l ZDB-PUB-100105-30
- sam: (decreased width) sam<tb233a/tb233a> ZDB-PUB-970210-12
- hes4: (composition) her9<co66/co66> ZDB-PUB-221230-3
- alg13: (malformed) AB + MO1-alg13 ZDB-PUB-100105-30
- mks1: (undulate) WT + MO2-mks1 ZDB-PUB-080311-9
- col8a1a: (deformed) col8a1a<m208/m208> ZDB-PUB-081203-22; (kinked) col8a1a<m531/m531> ZDB-PUB-140210-27; (deformed) WT + MO2-col8a1a ZDB-PUB-081203-22; 11 more
- glra1 (glycine receptor, alpha 1): (morphology) glra1<udm105/udm105> ZDB-PUB-190507-20
- kon: (cell undifferentiated) kon<tc230/tc230> ZDB-PUB-970210-9; (cell circular) kon<tc230/tc230> ZDB-PUB-970210-9; (morphology) kon<tc230/tc230> ZDB-PUB-970210-9; 1 more
- ruz: (morphology) ruz<tk258/tk258> ZDB-PUB-970210-34; (quality) ruz<tk258/tk258> ZDB-PUB-060503-2
- blo: (quality) blo<tm289> ZDB-PUB-060503-2
- mapk8b (mitogen-activated protein kinase 8b): (posterior region decreased distribution) mapk8b<n3/n3> ZDB-PUB-220331-13
- scarb2a: (basement membrane malformed) scarb2a<hi1463Tg/hi1463Tg> ZDB-PUB-160109-8; (vacuole position) scarb2a<hi1463Tg/hi1463Tg> ZDB-PUB-160109-8; (morphology) scarb2a<hi1463Tg/hi1463Tg> ZDB-PUB-020521-9; 7 more
- lamb2: (morphology) lamb2<tz212/tz212> ZDB-PUB-970210-34; (quality) lamb2<tz212/tz212> ZDB-PUB-060503-2; (quality) lamb2<te234/te234> ZDB-PUB-060503-2; 1 more
- atp6v1f: (vacuole broken) atp6v1f<hi1988Tg/hi1988Tg> ZDB-PUB-130322-23
- dstyk: (decreased amount) dstyk<cq75/cq75> (AB) ZDB-PUB-200128-2; (deformed) dstyk<s739/s739> ZDB-PUB-200130-13; (vacuole decreased area) dstyk<cq75/cq75> (AB) ZDB-PUB-200128-2; 7 more
- hps5: (decreased length) hps5<m454/m454> (AB) ZDB-PUB-970210-10; (structure) hps5<m454/m454> (AB) ZDB-PUB-970210-10; (cell spherical) hps5<m454/m454> (AB) ZDB-PUB-970210-10
- chrna1: (dorsal-ventral axis increased size) chrna1<b107/b107> ZDB-PUB-050920-12
- wnt5b: (undulate) wnt5b<hi1780bTg/hi1780bTg> ZDB-PUB-020521-9; (quality) wnt5b<ta98/ta98> ZDB-PUB-060503-2; (undulate) WT + MO1-wnt5b ZDB-PUB-040216-28; 19 more
- kik: (undulate) kik<tl209> ZDB-PUB-060503-2; (undulate) kik<tl209/tl209> ZDB-PUB-970210-9; (kinked) kik<tl209/tl209> ZDB-PUB-970210-9
- lamc1: (quality) lamc1<tm89/tm89> ZDB-PUB-060503-2; (undulate) lamc1<hi3890Tg> ZDB-PUB-060503-2; (quality) lamc1<ti263a/ti263a> ZDB-PUB-060503-2; 81 more
- socs4: (undulate) WT + MO2-socs4 ZDB-PUB-220226-8; (physical object quality) WT + MO1-socs4 ZDB-PUB-220226-8
